Organism: Homo sapiens
Source: Harmonizome dataset GO Biological Process Annotations 2015
Set type: biological process

Genes (13):
- ALDH5A1 (aldehyde dehydrogenase 5 family member A1)
- CLN3 (CLN3 lysosomal/endosomal transmembrane protein, battenin)
- GAL3ST1 (galactose-3-O-sulfotransferase 1)
- GALC (galactosylceramidase)
- GBA1 (glucosylceramidase beta 1)
- GBA2 (glucosylceramidase beta 2)
- GBA3 (glucosylceramidase beta 3 (gene/pseudogene))
- GLA (galactosidase alpha)
- NAGA (alpha-N-acetylgalactosaminidase)
- ST6GALNAC3 (ST6 N-acetylgalactosaminide alpha-2,6-sialyltransferase 3)
- ST6GALNAC6 (ST6 N-acetylgalactosaminide alpha-2,6-sialyltransferase 6)
- UGCG (UDP-glucose ceramide glucosyltransferase)
- UGT8 (UDP glycosyltransferase 8)

Gene set: glycosylceramide metabolic process
The chemical reactions and pathways involving glycosylceramides, any compound formed by the replacement of the glycosidic hydroxyl group of a cyclic form of a monosaccharide (or derivative) by a ceramide group. (Gene Ontology, GO_0006677)
Link: http://amigo.geneontology.org/amigo/term/GO:0006677
